HNF1B (HNF1 homeobox B)
Homo sapiens, ChEA3 tissue library, endocrine glands

Content: genes co-expressed with the factor in samples of this tissue

Co-expressed genes (300):
PAX2, NKX2-5, KRT81, ZNF488, ZIC2, NYX, LY6K, WNT10B, IRAK1, SLC7A5, BCO1, CTB-60B18.15, GBX2, ELFN2, CNN2P1, MGAT5B, PKN3, BTBD16, B4GALNT1, RHBDL3, RP11-381E24.1, SLC17A3, WNT7B, ZWINT, FOSL1,
WWTR1, SKA3, TCF19, GALNT14, KIF18B, GNRHR2P1, RP11-564D11.3, LMNB2, ACTL8, FOXM1, TAS2R2, MYBL2, TFAP2A, MCM4, MKI67, SNX18P7, NCEH1, TFDP1, RP11-356M20.1, LRRN4, RP5-903E17.2, CGB8, PAICS, MYH16, SAPCD2,
PARP1P1, TACC3, COTL1, GPR45, NCAPH, TRNP1, NCAPD2, NOLC1, PLEC, ALX4, AC013444.1, CEP55, APOBEC3B, KIF11, RP11-1166P10.1, CCT3, TRPV4, TM4SF18, TYMS, SHCBP1, KRT85, AC125634.1, PHF19, TOR4A, TIMELESS,
ANLN, RRAS2, PLK1, RAD54B, BOP1, SERTAD4, ADAMTS3, TUBA1C, PTDSS1, S1PR5, ARHGAP11A, DHFR, RP11-815J4.7, LBR, RP11-101E3.5, CDCA8, INCENP, KIFC1, UBASH3B, LFNG, ERCC2, POP1, MCM6, TM4SF19-DYNLT2B, HAVCR1,
CCNA2, ESPL1, ALPK2, RP11-805F19.4, POLR3G, CPNE7, ECT2, NIBAN1, SLC7A1, AC005077.14, NECTIN1, LZTS1, PSMD2, TMPO, MCIDAS, CSE1L, RRS1, HDGF, UHRF1, HGH1, B3GALT5, CES1P2, JPT2, CALB2, NUCLEOLIN,
SACK1D, FEN1, TPX2, TUBB, ENO1, SMC4, CDCA7, ARSL, ARMC1, RP11-989E6.13, CNIH2, DHFRP1, WNT5B, RPSAP70, RGS20, GAS2L1, SLCO1B1, ERLN, CARM1, CACYBP, OR1F1, GINS1, SMC1A, C12orf75, PKM,
WDR5, RP13-644M16.5, NUP188, CIMIP2C, GOLGA8UP, NCAPG, HJURP, RP11-49I11.3, KRT87P, S100A16, KPNB1, RP11-49I11.2, UCK2, RP11-125H8.1, FANCI, ADISSP, RAD21, ARL4C, CDC45, RP11-671M22.4, CDCA5, EPRS1, PLEKHA6, OR2AG2, IGSF23,
PABPC1, LL0XNC01-240C2.1, RP4-576H24.4, HSP90AA1, ABCA12, HKDC1, CHRAC1, RP11-318K12.1, CH17-296N19.1, FOXF2, RP11-603B24.2, DHX9, LOXL2, RACGAP1, KIF4A, PSRC1, ANKRD33B, METAP1, UGT2B7, RP11-573D15.1, INTS8, KHSRP, MTFR2, AC006026.9, TMED10P1,
MPZL1, KCNMA1, AC002310.13, OSCAR, TERF1, ANXA2P3, GGH, MTDH, DARS2, IPO4, KIF23, TNFRSF11A, MSANTD3, RP11-435F17.3, DSCC1, RP11-424C20.2, C18orf54, CSPG5, TOMM40, VARS1, RP13-644M16.1, CAD, MRPL15, TUBB4B, CHD1L,
FIGNL1, CATSPERQ, OR1F2P, PSMD3, AURKA, ANP32B, ROPN1L, LRRC20, PKHD1, EIF5A, RPS2P5, ARHGAP23P1, NBN, TMEM250, TEDC2, SCRIB, MYBL1, DNMT1, CBX2, C11orf16, PRR11, TTLL12, TAF5L, NPM1, AC129492.1,
KIF14, CCT6A, HNRNPLP1, SMC3, KIF20A, FJX1, PA2G4, MAD2L1, PRKCE, CTD-2135J3.4, DDX21, RP11-697E2.6, NUF2, H2AC3P, F12, DNAAF5, NEK6, TOP2A, REXO4, SIRPAP1, SHMT2, MMP17, FLNA, NUS1P2, RRM2,
LAMB3, RP11-261B23.1, GPR39, ANP32E, SH3KBP1, RUMY4, EXT1, TRIM55, CYP2J2, BNC1, FAM81A, GUCA1C, POLD1, MCM2, RP13-685P2.7, TEX15, GEMIN8P4, RUMY3, SLC67A1-AS, LMNB1, ACTR2, MCM3, BNIP3P11, SRPK1, NKX3-2
